Organism: Sus scrofa
Source: Gene Ontology annotations
Aspect: molecular function
Evidence codes: IBA biological aspect of ancestor; IEA electronic annotation

Genes annotated directly (1):
- METTL1 (methyltransferase 1, tRNA methylguanosine): enables, IEA; IBA

GO term: tRNA (guanine(46)-N7)-methyltransferase activity
Catalysis of the reaction: guanosine46 in tRNA + S-adenosyl-L-methionine = N7-methylguanosine46 in tRNA + S-adenosyl-L-homocysteine.
Identifier: GO:0008176
Synonyms: tRNA (guanine(46)-N7-)-methyltransferase activity; tRNA (guanosine(46)-N(7))-methyltransferase activity; tRNA (guanosine(46)-N7)-methyltransferase activity; tRNA (guanosine(46)-N7-)-methyltransferase activity
Parent terms: is a tRNA (guanine) methyltransferase activity
